striated muscle myosin thick filament assembly (GO:0071688)
Caenorhabditis elegans, WormEnrichr library GO Biological Process 2018

Set type: genes annotated to a Gene Ontology biological process

Genes (10):
- unc-89 (Muscle M-line assembly protein unc-89)
- rho-1 (Ras-like GTP-binding protein rhoA)
- unc-22 (Twitchin;non-specific serine/threonine protein kinase)
- mei-1 (Meiotic spindle formation protein mei-1)
- unc-96 (CRE-UNC-96 protein)
- unc-54 (Myosin-4)
- unc-15 (Paramyosin)
- cul-3 (Cullin family profile domain-containing protein;Cullin neddylation domain-containing protein;Cullin-3)
- mel-26 (Protein maternal effect lethal 26;Protein roadkill)
- unc-82 (Protein kinase domain-containing protein)
